Organism: Homo sapiens
Source: DisGeNET, all sources
Class: Finding

Score 0.3 or more (1):
PTGS1

Score 0.1 to 0.3 (13):
- BDNF (brain derived neurotrophic factor)
- CST3 (cystatin C)
- CTSH (cathepsin H)
- DLAT (dihydrolipoamide S-acetyltransferase)
- DRD1 (dopamine receptor D1)
- EEF2 (eukaryotic translation elongation factor 2)
- GRIN2B (glutamate ionotropic receptor NMDA type subunit 2B)
- GSR (glutathione-disulfide reductase)
- NRGN (neurogranin)
- MAP2K4 (mitogen-activated protein kinase kinase 4)
- NAMPT (nicotinamide phosphoribosyltransferase)
- BACE1 (beta-secretase 1)
- NGB (neuroglobin)

Disease: Sleep Deprivation
UMLS: C0037316
